Curated gene-disease associations, Comparative Toxicogenomics Database
Organism: Homo sapiens

Pituitary Diseases: LEPR (PMID 9537324)
Pituitary Hormone Deficiency, Combined, 1: POU1F1 (OMIM 613038)
Pituitary Hormone Deficiency, Combined, 2: PROP1 (OMIM 262600)
Pituitary Hormone Deficiency, Combined, 4: LHX4 (OMIM 262700)
Pituitary dwarfism 1: GH1 (OMIM 262400)
Pityriasis Rubra Pilaris: CARD14 (OMIM 173200)
Plagiocephaly, Nonsynostotic: FGFR2 (PMID 9152842)
Plague: ERAP2 (PMID 36261521)
Plantar Lipomatosis, Unusual Facies, and Developmental Delay: TBL1XR1 (OMIM 602342)
Plaque, Amyloid: APP (PMID 19818510, 29729307, 31939705, 33096116); MAOB (PMID 7816197); PSEN1 (PMID 33096116)
Plasma Cell Granuloma, Pulmonary: ALK (PMID 21430068); PPFIBP1 (PMID 21430068)
Plasminogen Activator Inhibitor-1 Deficiency: SERPINE1 (OMIM 613329)
Plasminogen Deficiency, Type I: PLG (OMIM 217090)
Platelet Disorder, Familial, with Associated Myeloid Malignancy: RUNX1 (OMIM 601399)
Platelet Glycoprotein IV Deficiency: CD36 (OMIM 608404)
Platelet-Activating Factor Acetylhydrolase Deficiency: PLA2G7 (OMIM 614278)
Platyspondylic Lethal Skeletal Dysplasia, Torrance Type: COL2A1 (OMIM 151210)
Pleural Neoplasms: NF2 (PMID 23435014); SPP1 (PMID 16221779)
Pleuropulmonary blastoma: DICER1 (OMIM 601200)
Pneumococcal Infections: TIRAP (PMID 17322885)
Pneumonia, Aspiration: NOS2 (PMID 15607125)
Pneumonia, Viral: ACE (PMID 15381116)
Pneumothorax: FLCN (PMID 12204536)
Poikiloderma of Kindler: FERMT1 (OMIM 173650)
Poikiloderma with Neutropenia: USB1 (OMIM 604173)
Poliomyelitis: PVR (PMID 28446605, 3020560)
Polycystic Kidney Disease, Potter Type I, with Microbrachycephaly, Hypertelorism, and Brachymelia: ALG9 (OMIM 263210)
Polycystic Kidney Diseases: PKD1 (PMID 17932118, 25877301, 28887310); PRKCSH (PMID 21685914); SEC63 (PMID 21685914)
Polycystic lipomembranous osteodysplasia with sclerosing leukoencephalopathy: TREM (PMID 17430113); TREM2 (OMIM 221770); TYROBP (PMID 17430113)
Polycystic liver disease: PRKCSH (PMID 21685914, 24719335); SEC63 (PMID 21685914)
Polycythemia, primary familial and congenital: EPOR (OMIM 133100); JAK2 (OMIM 133100); SH2B3 (OMIM 133100)
Polydactyly, Postaxial: CCND2 (PMID 29642246); CIBAR1 (PMID 30395363); GLI3 (OMIM 174200)
Polydactyly, preaxial 4: GLI3 (OMIM 174700)
Polydipsia: LEP (PMID 25086370); LEPR (PMID 30689163)
Polyendocrinopathies, Autoimmune: AIRE (PMID 16982213)
Polyglucosan Body Disease, Adult Form: GBE1 (OMIM 263570)
Polyhydramnios: IGF2 (PMID 9349812)
Polyhydramnios, Megalencephaly, And Symptomatic Epilepsy: STRADA (OMIM 611087)
Polymicrogyria, Bilateral Frontoparietal: ADGRG1 (OMIM 606854)
Polymicrogyria, Bilateral Occipital: FIG4 (OMIM 612691)
